MP_INCREASED_T_HELPER_2_CELL_NUMBER
Mus musculus, MSigDB 2026.2.Mm, Mammalian Phenotype Ontology

greater number of the subset of the type of T-helper cell whose cytokine production promotes defense against extracellular parasites and humoral immune responses typical of allergy

Exact source: MP:0008090

Members (12):
- Il17b (interleukin 17B)
- Apoe (apolipoprotein E)
- Il13ra1 (interleukin 13 receptor, alpha 1)
- Tbx21 (T-box 21)
- Ndfip1 (Nedd4 family interacting protein 1)
- Mir155 (microRNA 155)
- Polb (polymerase (DNA directed), beta)
- Irf1 (interferon regulatory factor 1)
- Ptpn13 (protein tyrosine phosphatase, non-receptor type 13)
- Mbd2 (methyl-CpG binding domain protein 2)
- Lat (linker for activation of T cells)
- Mmp9 (matrix metallopeptidase 9)
